# cell-cell signaling

Organism: Caenorhabditis elegans
Source: Gene Ontology annotations
Aspect: biological process
Evidence codes: IBA biological aspect of ancestor; IEA electronic annotation; IMP mutant phenotype; ISS sequence or structural similarity; NAS non-traceable author statement

Any process that mediates the transfer of information from one cell to another. This process includes signal transduction in the receiving cell and, where applicable, release of a ligand and any processes that actively facilitate its transport and presentation to the receiving cell. Examples include signaling via soluble ligands, via cell adhesion molecules and via gap junctions.

Genes annotated directly (12):
- qua-1 (Protein qua-1): involved in, IEA
- syg-1 (Ig-like domain-containing protein;Synaptogenesis protein syg-1): involved in, IMP PMID:15035988
- wrt-4 (Warthog protein 4 N-product): involved in, NAS PMID:8689684; IEA
- daf-9 (3-ketosteroid oxygenase;Cytochrome P450): involved in, IMP PMID:15084462
- wrt-6 (Warthog protein 6 N-product): involved in, IEA
- ser-5 (G-protein coupled receptors family 1 profile domain-containing protein): involved in, IBA
- grd-3 (Ground-like domain-containing protein): involved in, ISS PMID:10523520
- syg-2 (Nephrin;Synaptogenesis protein syg-2): involved in, IMP PMID:15035988
- wrt-8 (Warthog protein 8 N-product): involved in, NAS PMID:8689684; IEA
- wrt-1 (Warthog protein 1 N-product): involved in, NAS PMID:8689684; IEA
- tir-1 (ADP-ribosyl cyclase/cyclic ADP-ribose hydrolase;NAD(+) hydrolase tir-1;Sterile alpha and TIR motif-containing protein 1): involved in, IMP PMID:15625192
- grd-2 (Ground-like domain-containing protein): involved in, IEA

Further genes annotated to more specific terms (212):
ric-3, kqt-1, clr-1, glr-5, dnj-14, lgc-48, lgc-9, avr-14, acr-18, eat-2, des-2, lgc-14, snap-29, syd-2, lgc-17, unc-75, acr-16, snb-1, dop-5, unc-64, lgc-21, lgc-26, unc-17, lgc-57, unc-29,
dlg-1, ser-3, casy-1, dkf-1, nid-1, acc-3, glr-4, unc-2, lgc-49, ric-4, unc-53, lgc-46, lgc-29, unc-31, lgc-25, lgc-51, acr-14, lgc-32, uncp-18, lgc-12, lgc-43, snt-4, lgc-7, lgc-53, ser-6,
lgc-40, cup-4, dop-4, lgc-4, dhc-1, octr-1, glr-1, mom-1, atx-3, lgc-42, acr-10, rbg-2, acr-24, acc-2, ric-7, lgc-16, glc-2, acc-4, lgc-27, vglu-3, rbf-1, mod-1, acr-25, cla-1, mig-14,
lgc-47, acr-17, dat-1, lgc-31, lgc-35, nlg-1, gar-2, lgc-20, acr-21, acr-15, T27E4.1, acr-3, lgc-18, lgc-41, apx-1, lgc-19, rab-3, acr-5, lgc-11, avr-15, lgc-37, pkc-1, dop-2, cat-2, cle-1,
glr-2, lgc-56, lgc-8, lin-10, pbo-6, lgc-15, exp-1, gbb-1, sel-7, snt-1, kqt-3, cab-1, lgc-1, unc-18, dop-3, lgc-44, snf-6, acr-2, acr-9, ser-7, snt-3, lgc-33, egl-21, lgc-58, gbb-2,
sec-8, deg-3, cdk-5, lis-1, acr-8, ace-3, lgc-50, lgc-45, lgc-23, acr-6, lnp-1, hipr-1, glc-1, snt-6, pbo-5, mfsd-6, lgc-39, unc-37, acr-11, acr-19, dop-6, rpy-1, mdt-29, lgc-55, gpb-2,
dys-1, lgc-13, snt-5, nmr-2, acr-23, lgc-28, lgc-6, dop-1, tag-89, nud-2, snpn-1, lev-1, cpx-1, DH11.5, lgc-22, gar-1, lgc-54, lgc-24, lgc-10, unc-32, acr-7, unc-38, best-1, lgc-34, aex-4,
goa-1, unc-104, glr-7, acr-20, lgc-5, dgk-1, unc-63, dhhc-14, ace-1, unc-13, egl-3, fat-3, vglu-2, abts-1, unc-10, pll-1, rab-10, cha-1, eat-4, gar-3, lgc-52, lgc-30, lin-7, gab-1, aex-3,
rab-5, acc-1, cdka-1, lev-8, lgc-36, lgc-38, snt-2, glr-3, snn-1, glr-6, glc-4, tyra-3

Identifier: GO:0007267
Synonyms: cell-cell signalling
Parent terms: is a cell communication; is a signaling
Child terms with annotated genes: gamma-aminobutyric acid signaling pathway (3); determination of muscle attachment site (1); signal release (37); cell-cell signaling involved in cell fate commitment (3); synaptic signaling (203)
